Phenotype: Cyanosis
Organism: Homo sapiens
Source: Human Phenotype Ontology gene annotations
Bluish discoloration of the skin and mucosa due to poor circulation or inadequate oxygenation of arterial or capillary blood.
Identifier: HP:0000961
Synonyms: Blue discoloration of the skin
Parent terms: is a Dermatological manifestations of systemic disorders
Child terms with annotated genes: Central cyanosis (1); Peripheral cyanosis (40); Cyanotic episode (9)

Genes with this phenotype in their diseases (65):
- KCNQ3 (potassium voltage-gated channel subfamily Q member 3): Self-limited infantile epilepsy (ORPHA:306, occasional)
- SCN4A (sodium voltage-gated channel alpha subunit 4): paramyotonia congenita of Von Eulenburg (OMIM:168300, 1/1)
- SCN2A (sodium voltage-gated channel alpha subunit 2): Self-limited infantile epilepsy (ORPHA:306, occasional); seizures, benign familial infantile, 3 (OMIM:607745)
- FBXO22 (F-box protein 22): Tayoun-Maawali syndrome (OMIM:621184, 1/14)
- DNM1L (dynamin 1L): encephalopathy, lethal, due to defective mitochondrial peroxisomal fission 1 (OMIM:614388, 1/1)
- ABCA3 (ATP binding cassette subfamily A member 3): interstitial lung disease due to ABCA3 deficiency (OMIM:610921); Pediatric acute respiratory distress syndrome (ORPHA:685082, frequent)
- GRIK2 (glutamate ionotropic receptor kainate type subunit 2): neurodevelopmental disorder with impaired language and ataxia and with or without seizures (OMIM:619580, 1/11)
- SFTPC (surfactant protein C): surfactant metabolism dysfunction, pulmonary, 2 (OMIM:610913, 1/1); Pediatric acute respiratory distress syndrome (ORPHA:685082, frequent)
- GATA4 (GATA binding protein 4): Atrial septal defect, ostium secundum type (ORPHA:99103, very rare)
- ZMPSTE24 (zinc metallopeptidase STE24): Hutchinson-Gilford progeria syndrome (ORPHA:740, occasional)
- MYH6 (myosin heavy chain 6): Atrial septal defect, ostium secundum type (ORPHA:99103, very rare)
- HBA1 (hemoglobin subunit alpha 1): methemoglobinemia, alpha type (OMIM:617973)
- ACTC1 (actin alpha cardiac muscle 1): Atrial septal defect, ostium secundum type (ORPHA:99103, very rare)
- PRKAG2 (protein kinase AMP-activated non-catalytic subunit gamma 2): lethal congenital glycogen storage disease of heart (OMIM:261740)
- TLL1 (tolloid like 1): Atrial septal defect, ostium primum type (ORPHA:99106, occasional); Atrial septal defect, ostium secundum type (ORPHA:99103, very rare)
- GATA6 (GATA binding protein 6): Atrial septal defect, ostium secundum type (ORPHA:99103, very rare)
- SOX17 (SRY-box transcription factor 17): primary pulmonary hypertension 7 (OMIM:621248, 2/2)
- UGGT1 (UDP-glucose glycoprotein glucosyltransferase 1): Congenital disorder of glycosylation, type IICC (OMIM:621381, 2/2)
- LMNA (lamin A/C): restrictive dermopathy 2 (OMIM:619793, 1/2); Hutchinson-Gilford progeria syndrome (ORPHA:740, occasional)
- CITED2 (Cbp/p300 interacting transactivator with ED-rich tail 2): Atrial septal defect, ostium secundum type (ORPHA:99103, very rare)
- SLC34A2 (solute carrier family 34 member 2): Pulmonary alveolar microlithiasis (ORPHA:60025, occasional)
- TXNDC15 (thioredoxin domain containing 15): meckel syndrome 14 (OMIM:619879, 1/4)
- HLA-DRB1 (major histocompatibility complex, class II, DR beta 1): Autoimmune pulmonary alveolar proteinosis (ORPHA:747, frequent)
- ENG (endoglin): telangiectasia, hereditary hemorrhagic, type 1 (OMIM:187300)
- TBX20 (T-box transcription factor 20): Atrial septal defect, ostium secundum type (ORPHA:99103, very rare)
- HBB (hemoglobin subunit beta): hemoglobin M disease (OMIM:617971)
- MT-CYB (mitochondrially encoded cytochrome b): Histiocytoid cardiomyopathy (ORPHA:137675, occasional)
- RFC4 (replication factor C subunit 4): Morimoto-Ryu-Malicdan neuromuscular syndrome (OMIM:621010, 1/1)
- PLD1 (phospholipase D1): cardiac valvular defect, developmental (OMIM:212093, 2/6)
- PCK1 (phosphoenolpyruvate carboxykinase 1): phosphoenolpyruvate carboxykinase deficiency, cytosolic (OMIM:261680)
- NUP214 (nucleoporin 214): encephalopathy, acute, infection-induced, susceptibility to, 9 (OMIM:618426, 1/3)
- ACVRL1 (activin A receptor like type 1): telangiectasia, hereditary hemorrhagic, type 2 (OMIM:600376)
- CIROZ (ciliated left-right organizer protein containing ZP-N domains): visceral heterotaxy 14 (OMIM:621080, 1/1)
- GCSH (glycine cleavage system protein H): multiple mitochondrial dysfunctions syndrome 7 (OMIM:620423, 1/1)
- ENPP1 (ectonucleotide pyrophosphatase/phosphodiesterase 1): Generalized arterial calcification of infancy (ORPHA:51608, frequent)
- MMP21 (matrix metallopeptidase 21): heterotaxy, visceral, 7, autosomal (OMIM:616749)
- SCN8A (sodium voltage-gated channel alpha subunit 8): Self-limited infantile epilepsy (ORPHA:306, occasional)
- SLC25A3 (solute carrier family 25 member 3): Cardiomyopathy-hypotonia-lactic acidosis syndrome (ORPHA:91130, frequent); cardiomyopathy-hypotonia-lactic acidosis syndrome (OMIM:610773)
- CYB5A (cytochrome b5 type A): methemoglobinemia type 4 (OMIM:250790); Autosomal recessive methemoglobinemia (ORPHA:621, very frequent)
- NKX2-5 (NK2 homeobox 5): Atrial septal defect, ostium secundum type (ORPHA:99103, very rare)
- MYH7 (myosin heavy chain 7): Ebstein malformation of the tricuspid valve (ORPHA:1880, frequent)
- EIF2AK4 (eukaryotic translation initiation factor 2 alpha kinase 4): Pulmonary capillary hemangiomatosis (ORPHA:199241, frequent)
- PRRT2 (proline rich transmembrane protein 2): Self-limited infantile epilepsy (ORPHA:306, occasional)
- SLC25A20 (solute carrier family 25 member 20): Carnitine-acylcarnitine translocase deficiency (ORPHA:159, occasional)
- PUS3 (pseudouridine synthase 3): Severe growth deficiency-strabismus-extensive dermal melanocytosis-intellectual disability syndrome (ORPHA:488627, occasional)
- GTPBP3 (GTP binding protein 3, mitochondrial): Combined oxidative phosphorylation defect type 23 (ORPHA:444013, occasional)
- HBG2 (hemoglobin subunit gamma 2): cyanosis, transient neonatal (OMIM:613977, 2/2)
- JKAMP (JNK1/MAPK8 associated membrane protein): neurodevelopmental disorder with seizures and impaired intellectual and language development (OMIM:621533, 1/1)
- ABCC6 (ATP binding cassette subfamily C member 6): Generalized arterial calcification of infancy (ORPHA:51608, frequent)
- SLC2A1 (solute carrier family 2 member 1): Classic glucose transporter type 1 deficiency syndrome (ORPHA:71277, frequent)
- KLHL7 (kelch like family member 7): PERCHING syndrome (OMIM:617055, 1/5)
- HSD17B10 (hydroxysteroid 17-beta dehydrogenase 10): HSD10 disease, infantile type (ORPHA:391428, occasional)
- CAPNS1 (calpain small subunit 1): primary pulmonary hypertension 6 (OMIM:620777, 4/4)
- NSD1 (nuclear receptor binding SET domain protein 1): Sotos syndrome (OMIM:117550, 1/1)
- SFTPB (surfactant protein B): surfactant metabolism dysfunction, pulmonary, 1 (OMIM:265120); Pediatric acute respiratory distress syndrome (ORPHA:685082, frequent)
- NDUFS4 (NADH:ubiquinone oxidoreductase subunit S4): mitochondrial complex I deficiency, nuclear type 1 (OMIM:252010, 1/1)
- RBM10 (RNA binding motif protein 10): TARP syndrome (ORPHA:2886, frequent)
- ZIC3 (Zic family zinc finger 3): heterotaxy, visceral, 1, X-linked (OMIM:306955)
- CYB5R3 (cytochrome b5 reductase 3): methemoglobinemia due to deficiency of methemoglobin reductase (OMIM:250800, 1/1); Autosomal recessive methemoglobinemia (ORPHA:621, very frequent)
- SOX9 (SRY-box transcription factor 9): Isolated Pierre Robin sequence (ORPHA:718, occasional)
- SPOUT1 (SPOUT domain containing methyltransferase 1): neurodevelopmental disorder with poor growth, seizures, and brain abnormalities (OMIM:621154, 1/20)
- PLXND1 (plexin D1): Common arterial trunk (ORPHA:3384, very frequent)
- TMEM260 (transmembrane protein 260): structural heart defects and renal anomalies syndrome (OMIM:617478, 2/4)
- KCNQ2 (potassium voltage-gated channel subfamily Q member 2): Self-limited infantile epilepsy (ORPHA:306, occasional)
- SLC18A3 (solute carrier family 18 member A3): congenital myasthenic syndrome 21 (OMIM:617239, 1/2)

Genes in whose patients this phenotype was looked for and not seen (1):
- GLI2 (GLI family zinc finger 2): postaxial polydactyly-anterior pituitary anomalies-facial dysmorphism syndrome (OMIM:615849, 0/1)

Further genes annotated to more specific terms (45):
- ADAMTS19 (ADAM metallopeptidase with thrombospondin type 1 motif 19)
- ADAR (adenosine deaminase RNA specific)
- AGXT (alanine--glyoxylate aminotransferase)
- ATP11A (ATPase phospholipid transporting 11A)
- CILK1 (ciliogenesis associated kinase 1)
- COL1A1 (collagen type I alpha 1 chain)
- COL5A1 (collagen type V alpha 1 chain)
- COL5A2 (collagen type V alpha 2 chain)
- COQ4 (coenzyme Q4)
- DPP9 (dipeptidyl peptidase 9)
- DSP (desmoplakin)
- ELP1 (elongator acetyltransferase complex subunit 1)
- ETHE1 (ETHE1 persulfide dioxygenase)
- FAM13A (family with sequence similarity 13 member A)
- FUCA1 (alpha-L-fucosidase 1)
- FXN (frataxin)
- GABRA1 (gamma-aminobutyric acid type A receptor subunit alpha1)
- GABRG2 (gamma-aminobutyric acid type A receptor subunit gamma2)
- IFIH1 (interferon induced with helicase C domain 1)
- LSM11 (LSM11, U7 small nuclear RNA associated)
- MUC5B (mucin 5B, oligomeric mucus/gel-forming)
- MVK (mevalonate kinase)
- PARN (poly(A)-specific ribonuclease)
- PAX3 (paired box 3)
- PCDH19 (protocadherin 19)
- PSAT1 (phosphoserine aminotransferase 1)
- RNASEH2A (ribonuclease H2 subunit A)
- RNASEH2B (ribonuclease H2 subunit B)
- RNASEH2C (ribonuclease H2 subunit C)
- RNU7-1 (RNA, U7 small nuclear 1)
- RPS6KA3 (ribosomal protein S6 kinase A3)
- RTEL1 (regulator of telomere elongation helicase 1)
- SAMHD1 (SAM and HD domain containing deoxynucleoside triphosphate triphosphohydrolase 1)
- SCN1A (sodium voltage-gated channel alpha subunit 1)
- SCN1B (sodium voltage-gated channel beta subunit 1)
- SCN9A (sodium voltage-gated channel alpha subunit 9)
- SEPTIN9 (septin 9)
- SFTPA1 (surfactant protein A1)
- SFTPA2 (surfactant protein A2)
- SMAD4 (SMAD family member 4)
- STN1 (STN1 subunit of CST complex)
- TCF4 (transcription factor 4)
- TERC (telomerase RNA component)
- TERT (telomerase reverse transcriptase)
- TREX1 (three prime repair exonuclease 1)
